# LOXIMVI

Organism: Homo sapiens
Source: Harmonizome dataset COSMIC Cell Line Gene Mutation Profiles
Set type: cell line
Association: gene-cell line associations by mutation of gene in cell line
Measurement: gene mutation by data aggregation

Human melanoma cell line. (BRENDA Tissue and Enzyme Source Ontology, BTO_0004151)

Genes (720):
A1CF, A2M, A4GNT, AARS2, ABCA8, ABCC3, ABCC9, ABCG1, ABI3BP, ACAD10, ACBD4, ACBD5, ACTN2, ACTR5, ADAMTS12, ADAMTS20, ADAMTSL2, ADAR, ADGRE2, ADGRF2P, ADGRF3, ADGRG2, ADGRG4, ADGRV1, AFF3,
AGBL2, AGT, AHRR, AK9, AKAP13, ALDH18A1, ALDH2, ALMS1, ALPK1, ALPK2, AMDHD1, AMHR2, ANGPT2, ANGPTL2, ANGPTL5, ANK3, ANKMY1, ANKRD12, ANKRD30A, ANKRD36C, ANXA11, AOX1, AP4E1, ARHGAP20, ARHGAP28,
ARHGAP40, ARHGAP8, ARHGEF17, ARHGEF19, ARHGEF3, ARHGEF40, ARID1A, ARID2, ARID3C, ASCC3, ASNSD1, ATG2A, ATG7, ATP13A1, ATP2B3, AUTS2, B4GALNT1, BAHCC1, BAP1, BCAS4, BCLAF1, BEX4, BICDL1, BICRAL, BIRC6,
BLNK, BMF, BRAF, BRINP2, BRPF1, C2CD5, C4A, C4B, C9, CA10, CA11, CA13, CAB39, CACNA1C, CACNA1D, CACNA1G, CACNA2D1, CACNA2D3, CACNA2D4, CACUL1, CALCR, CAPN11, CAPN3, CAPSL, CAPZA3,
CARD11, CARF, CARMIL1, CASKIN1, CASP8AP2, CAST, CCDC137, CCDC33, CCDC66, CCDC9, CCN5, CCND1, CD1E, CD300LG, CDH20, CDH23, CDK11B, CDKL4, CDKL5, CDO1, CEACAM18, CELSR3, CEP112, CEP135, CEP250,
CEP350, CES5A, CFAP100, CFAP144P1, CFAP46, CFAP65, CFH, CFTR, CGNL1, CHD4, CHI3L2, CHMP3, CHRM1, CHRNB4, CHST1, CHSY3, CIITA, CILP, CLEC16A, CLEC17A, CLGN, CLPB, CLVS1, CLYBL, CMKLR1,
CNTN3, CNTN5, CNTNAP3, COBL, COL13A1, COL18A1, COL21A1, COL4A4, COL4A6, COL9A1, COQ5, CORO2B, CPN1, CPS1, CPSF1, CR1, CREB3L1, CRTAM, CRYGB, CRYZL1, CSF1R, CSMD1, CSMD3, CSNK2A2, CST8,
CST9L, CTNNA1, CTNND1, CTSW, CTTNBP2, CUZD1, CWH43, CXCL16, CYP19A1, CYP26B1, CYP27B1, CYP2B6, DAO, DBF4, DCC, DDX21, DDX46, DEFA4, DENND2B, DENND5B, DEPTOR, DHX9, DLGAP2, DLGAP4, DLX5,
DMXL2, DNAH10, DNAH2, DNAH3, DNAH5, DNAH8, DNAI7, DNASE1L3, DOLPP1, DPAGT1, DPY19L4, DSC3, DSCAM, DSP, DTHD1, DUSP16, DYRK4, DZIP3, ECM2, ECT2L, EDEM2, EHMT1, EHMT2, EIF3M, EIF4B,
ELAPOR1, ELOA3DP, EMCN, ENG, ENPP2, EPB41L4B, EPHA2, EPHA3, EPHB6, ERVW-1, ETV2, EXPH5, F8, FAM47A, FAM47B, FASN, FATE1, FBLN2, FBXO31, FBXW2, FER1L6, FETUB, FGD5, FIBIN, FKBP1C,
FLI1, FMN2, FN1, FOXN1, FOXP1, FSHR, FSTL4, GABBR2, GAK, GALNT15, GALNT8, GATA6, GDF5, GKAP1, GLRX5, GNAT2, GNS, GOLGA2, GPATCH2, GPR156, GPR158, GPR34, GPR45, GPR61, GPR83,
GPSM2, GREB1, GRHPR, GRIA1, GRIA3, GRM7, GSDMB, GTF2H4, GUF1, H1-6, HACD3, HAP1, HEPHL1, HERC2, HHATL, HHLA1, HIF3A, HIPK2, HKDC1, HOXB1, HSDL2, HUWE1, HYDIN, IFT70A, IFT70B,
IGDCC4, IKZF4, IL18RAP, IL25, INHBA, INO80, INPP4A, INPP5A, IPPK, ISX, ITGA11, ITGBL1, ITIH5, ITSN1, JMJD1C, KANK2, KAT2B, KATNAL2, KBTBD8, KCNH6, KCNIP3, KCNS2, KCNT2, KCTD10, KDM3A,
KDM4E, KDM5B, KIAA0513, KIF15, KLHL12, KLK5, KLRC4, KMT2C, KMT2D, KRT12, KRT15, KRT4, KRTAP1-5, KRTAP13-3, KRTAP19-3, KSR2, LAMA2, LAMB4, LATS1, LCP2, LEFTY2, LFNG, LHCGR, LINGO2, LMAN1,
LMTK1, LOXHD1, LPA, LRRFIP1, LRRIQ1, LSS, LTBP2, LY75, MAGEC3, MAP4K4, MAP7, MASTL, METTL9, MFSD6, MGAM, MGMT, MICAL2, MICU2, MOB3C, MOV10, MRPL33, MRPL45, MS4A3, MSS51, MTCL2,
MTMR10, MTUS2, MUC16, MUC17, MUC2, MUC21, MUC5AC, MUC5B, MUC6, MUCL3, MVP, MXRA5, MYBPC1, MYH1, MYH2, MYL1, MYL7, MYO15A, MYOZ3, NADSYN1, NANOS2, NBEAL1, NBR1, NCKAP5, NCKAP5L,
NCOR1, NDST4, NEBL, NEK4, NF1, NFAT5, NGF, NHS, NIPBL, NIPSNAP3B, NLRP14, NLRP5, NMUR2, NOL4, NOS2, NOTCH2, NPBWR2, NR5A1, NRXN1, NTN4, NTRK1, NUAK2, NUP205, NUP210L, NUP88,
OBP2B, OBSCN, OC90, OR10A2, OR10G2, OR10S1, OR13C5, OR13G1, OR1K1, OR1L3, OR2G2, OR4C12, OR4C16, OR51B4, OR51I2, OR52B6, OR52H1, OR52R1, OR52W1, OR5AS1, OR5T2, OR6C68, OR8B8, OR8S1, OR9G4,
OTOGL, P2RY12, P3H4, P4HTM, PAAF1, PABPC1, PABPC3, PACSIN2, PATJ, PATL1, PAX1, PCDH10, PCDHA6, PCDHGB7, PCDHGC3, PCF11, PCNX3, PDE1C, PDGFRB, PDGFRL, PDXDC1, PDZD2, PDZK1IP1, PEX13, PEX2,
PGAP6, PHACTR1, PIEZO2, PIK3C2G, PIK3R2, PIWIL2, PIWIL4, PKHD1, PKP4, PLA2G3, PLCB1, PLCD4, PLCL1, PLCXD3, PLEKHA5, PLEKHH1, PLS3, PLTP, PLXDC1, PLXNA2, PLXND1, PNLIPRP1, PNPLA1, PODNL1, POF1B,
POLE, POLR2L, POMGNT1, POTEI, PPARGC1A, PPEF1, PPIP5K2, PPM1F, PPME1, PPP1R12B, PPP1R21, PREPL, PRG2, PRKCE, PRKDC, PRPS1L1, PRR5-ARHGAP8, PRRC2C, PRUNE2, PRX, PSG11, PSMD3, PTPN12, PTPRC, PTPRF,
RAB11FIP4, RANBP17, RAPGEF4, RASL12, RBFOX1, RBM14, RCAN1, RCVRN, REG4, RFPL2, RGPD3, RGS7, RIMS2, RNF207, RNF220, ROBO1, RP1, RP1L1, RPL7L1, RTL1, RYR1, S1PR3, SACK1G, SAMD9, SBNO1,
SCAND1, SCML4, SCN11A, SCYL3, SDHA, SDK2, SEMA3B, SEMA4C, SERPINA9, SERPING1, SETD2, SF3B4, SGSM2, SH2D2A, SH3KBP1, SH3RF2, SH3TC1, SHANK2, SHC4, SIGLEC1, SIGLEC9, SIPA1L2, SLC10A2, SLC12A8, SLC22A15,
SLC22A24, SLC26A3, SLC38A9, SLC39A14, SLC45A4, SLC5A11, SLC9A5, SLC9C2, SLCO1B3, SLX4, SNCAIP, SNRK, SOHLH2, SORCS3, SOX14, SPAG6, SPHKAP, SPON1, SPTA1, SRD5A1, SRGAP3, SRRM2, SSH2, STAMBPL1, STC2,
STOML3, STXBP6, SUOX, SVEP1, SWT1, SYBU, SYCP2L, SYTL1, SYVN1, TACR2, TAF12, TANC1, TAOK3, TAS2R7, TBC1D10C, TBC1D17, TBC1D25, TBX5, TCTN1, TECPR1, TECTA, TEK, TEKT5, TFAP2B, TFAP2D,
TFDP2, THBS1, THEMIS, THUMPD2, TLE3, TMEM132C, TMEM175, TMEM255B, TMTC4, TNC, TNKS, TNR, TP63, TPCN1, TPR, TPTE2, TREML2, TRH, TRIB1, TRIM26, TRIM27, TRIM34, TRIM39, TRIM42, TRIM49,
TRIM55, TRIM6-TRIM34, TRIP11, TRPC4, TRPC6, TRPM8, TRPV5, TSC2, TSHZ2, TTC12, TTC39A, TTLL4, TTN, TULP2, TULP4, TXLNB, TXNDC9, UBTF, UGGT1, UNC79, UPF1, UPF2, USP29, USP36, USP38,
USP5, USP6, USP9X, VAX2, VIM, VWDE, WASH4P, WDFY4, WDR4, WDR5, WDR76, WNK1, WNT7B, XIRP2, XYLB, YWHAE, ZBTB37, ZCCHC2, ZDHHC15, ZEB1, ZFHX2, ZFP82, ZFYVE26, ZIC2, ZIM3,
ZKSCAN7, ZMYM2, ZNF142, ZNF215, ZNF217, ZNF415, ZNF462, ZNF596, ZNF609, ZNF618, ZNF66, ZNF676, ZNF701, ZNF711, ZNF812P, ZNF813, ZNF878, ZNF880, ZNRF4, ZSCAN1
